# Tfap2e (transcription factor AP-2, epsilon)

Organism: Mus musculus
Source: RegNetwork

Targets (1):
- Tfap2e (transcription factor AP-2, epsilon)
